Organism: Homo sapiens
Source: miEAA, miRPathDB GO Biological process mature

microRNAs (7):
- hsa-miR-221-3p
- hsa-miR-222-3p
- hsa-miR-26a-5p
- hsa-miR-3617-5p
- hsa-miR-641
- hsa-miR-92a-3p
- hsa-miR-93-5p

microRNA set: viral penetration into host nucleus
